Organism: Homo sapiens
Source: Enrichr library ARCHS4 TFs Coexp
Set type: genes whose expression correlates most with the named gene across public RNA-seq samples
Resource: http://amp.pharm.mssm.edu/archs4

Genes (299):
HCAR1 PALB2 HSPA8P3 ZFP42 RP4-612B15.2 TRIM24 TET1 TAS2R31 PRDX2P4 BLM WHAMMP3 ADNP SMC2 ATP6V0A2 HACD3 EXOSC8 ARID4A USP51 ZBED5 GSTCD NPM1 RP11-617J18.1 LIN28A SPATA17 CASP8AP2
CHEK1 AQR AC005477.1 SET ZNF382 MYEF2 TEX9 ZC3H12B RPS12P23 AC005300.5 THOC2 ZNF462 SINHCAF MTAP ATAD5 ZNF486 ZNF891 ZDHHC15 GINS1 SRSF6 AC010287.1 SEPTIN14 CEP78 MMS22L ARL17B
SMARCC1 AC069063.2 ABRAXAS1 MTG1 CHRNA7 RP11-815J4.7 ZKSCAN3 GJC1 MRPL42 PCDHA9 AFDN RP11-510I21.1 EIF3EP2 HAUS1 UPF3B NIBAN3 NANOG IGF2BP3 USP44 INTS6 HNRNPA1 RSU1P2 MAGI2 DDX18P1 HAUS6
ZNF480 ZNF431 MICE USP33 RIPOR3 AP003068.18 BPTF DRGX AC008072.1 NDUFAF6 HIBCH ZWILCH ZIC5 APELA CYSLTR1 RALGPS2 CBX5 SSB KNOP1 BMPR1A ZNF121 CHD7 RPS15AP17 SH3TC2 CENPV
LRIG2 KRT18P18 ZNF738 NXNL2 IFT81 TMEM170A ZNF233 SRSF3 GPR137C LINC02210 NUGGC HELLS EPB41L4A ZNF419 IL7 AFG2A DLEU1 ZNF107 ORC4 ZNF814 METTL8 ARHGAP28 PAICS RPS7P13 PCDHGA6
PIGX CHEK2 XRCC2 RP11-680E19.1 NDUFB4P12 IFIT6P SMC3 ZNF445 ZNF605 DCLRE1C TADA2A ZNF347 SRSF10 MAD2L1 DAAM1 CECR2 SEPHS1 RP11-102M11.1 ZNF175 ZNF603P METTL16 FAM221A CEP83 ZNF37A UQCRHL
ZNF101 ZNF788P PSIP1 RP11-551L14.4 COX6B1P3 RPAP2 ZNF426 GABRB3 TMEM131L ZNF252P DPPA4 OBI1 BCLAF3 L1TD1 MYO3B INTU CEP290 GRM6 DHX36 ZNF791 RBBP4 TGIF1 ZNF320 TSPAN10 MCF2L2
TRIM71 ZNF621 ZNF195 DNTTIP2 PAWR TASOR PLK4 ZNF726 ANKRD36BP2 RP11-351I21.6 ZNF850 VASH2 ZNF826P H2AZ1 GLIPR1L2 DYNAP TMEM105 RP11-90P5.1 ABHD13 RP11-749H20.3 KIF6 WDR12 SFXN2 ZNF649 SIGLEC11
RP11-83M16.1 LRRN1 VANGL2 FCRL2 PHF6 FTO FGF13 TRNT1 CLIC4P1 STRBP MTF2 DGKD RAB3GAP2 CCDC90B ZMYND8 ZDHHC13 FUBP1 ASB3 POU2F1 RAD54B PIAS2 DMC1 POLE2 RBMX SHPRH
SALL2 SLC60A2 CNR2 RP11-299L17.1 SLFN14 RRP15 C10orf67 TUT4 TCF7L1 PTBP2 RP11-386I23.1 L3MBTL1 KCNG4 DCAF16 MCM8 AS3MT ZNF93 RP3-472M2.2 RP11-307A17.2 AASS ACVR2B MARCKS RP11-566K19.12 VRTN OLA1P3
ZGRF1 KB-1247B1.1 ICE2 ESCO2 CFAP69 NASP KLHL23 SALL4 CAPZA2 RRN3P1 ZNF665 FZD3 ALDH7A1 SKIDA1 MSH6 PDP2 CDC27P3 HDAC2 KIR3DX1 GULP1 MORF4L1 HYKK IGF2BP1 G2E3 ANGEL2
EIF2A NAA80 PCDHA10 FCRL5 TIA1 AK9 LSM5 SEMA6A TMEM116 RBIS ADAMTSL3 ZNF714 SLC7A3 GLB1L3 ZNF626 CCDC57 DCAF13 EIF4E HMGB1 PHIP RP11-111M22.2 ZIC2 HNRNPDL LCTL

Gene set: E2F5 human tf ARCHS4 coexpression
